resistance to chemicals: decreased (caesium chloride)
Saccharomyces cerevisiae S288C, Saccharomyces Genome Database phenotype annotations

Parent terms: is a resistance to chemicals: decreased

Genes whose perturbation gives this phenotype (6):
- GLC7 (type 1 serine/threonine-protein phosphatase catalytic subunit GLC7): reduction of function, classical genetics PMID:23275890
- RCY1 (Rcy1p): null, large-scale survey PMID:10407277
- RTT106 (Rtt106p): null, large-scale survey PMID:10407277
- SDS22 (type 1 protein phosphatase-activating protein SDS22): reduction of function, classical genetics, elevated temperature (37°C) PMID:23275890
- TLG2 (t-SNARE syntaxin TLG2): null, large-scale survey PMID:10407277
- UBA1 (E1 ubiquitin-activating protein UBA1): reduction of function, classical genetics PMID:30054382
